Organism: Sus scrofa
Source: miEAA, miRBase Chromosomes precursor

microRNAs (15):
- ssc-mir-4331-2
- ssc-mir-107
- ssc-mir-9851
- ssc-mir-9854
- ssc-mir-124a-2
- ssc-mir-130b
- ssc-mir-10382
- ssc-mir-9836
- ssc-mir-9835
- ssc-mir-1306
- ssc-mir-146b
- ssc-mir-1296
- ssc-mir-185
- ssc-mir-202
- ssc-mir-320

microRNA set: Chromosome 14
